# IGF1R signaling cascade

Organism: Homo sapiens
Source: miEAA, miRPathDB Reactome mature

microRNAs (29):
- hsa-miR-100-5p
- hsa-miR-125b-5p
- hsa-miR-126-3p
- hsa-miR-139-5p
- hsa-miR-140-5p
- hsa-miR-143-3p
- hsa-miR-145-5p
- hsa-miR-152-3p
- hsa-miR-200b-3p
- hsa-miR-200c-3p
- hsa-miR-206
- hsa-miR-218-1-3p
- hsa-miR-302a-5p
- hsa-miR-376c-3p
- hsa-miR-3935
- hsa-miR-429
- hsa-miR-433-3p
- hsa-miR-448
- hsa-miR-4632-3p
- hsa-miR-4643
- hsa-miR-466
- hsa-miR-4789-3p
- hsa-miR-483-3p
- hsa-miR-503-5p
- hsa-miR-548b-3p
- hsa-miR-622
- hsa-miR-6826-5p
- hsa-miR-7109-3p
- hsa-miR-8068
